gonad development
Danio rerio, Gene Ontology annotations

The process whose specific outcome is the progression of the gonad over time, from its formation to the mature structure. The gonad is an animal organ that produces gametes; in some species it also produces hormones.

Identifier: GO:0008406
Synonyms: gonadogenesis
Parent terms: is a animal organ development; is a reproductive structure development; part of development of primary sexual characteristics
Child terms with annotated genes: male gonad development (3); female gonad development (7)
Aspect: biological process
Evidence codes: IEA electronic annotation; IEP expression pattern; IMP mutant phenotype

Genes annotated directly (4):
- ambra1b (autophagy and beclin 1 regulator 1b): acts upstream of or within, IMP PMID:37106439 | involved in, IEA
- foxp3a (forkhead box P3a): acts upstream of or within, IMP PMID:33309050
- ambra1a (autophagy and beclin 1 regulator 1a): acts upstream of or within, IMP PMID:37106439 | involved in, IEA
- ddx4 (DEAD-box helicase 4): acts upstream of or within, IEP PMID:15196960

Further genes annotated to more specific terms (10):
- fshb (follicle stimulating hormone subunit beta)
- dmrt1 (doublesex and mab-3 related transcription factor 1)
- cyp19a1a (cytochrome P450 family 19 subfamily A member 1a)
- tcf21 (transcription factor 21)
- cyp11c1 (cytochrome P450, family 11, subfamily C, polypeptide 1)
- lhb (luteinizing hormone subunit beta)
- brca2 (BRCA2 DNA repair associated)
- pla2g4aa (phospholipase A2, group IVAa (cytosolic, calcium-dependent))
- ythdf2 (YTH N6-methyladenosine RNA binding protein F2)
- cyp19a1b (cytochrome P450 family 19 subfamily A member 1b)
